Set: Scoliosis, unspecified
Species: Homo sapiens
Database: Enrichr library DisGeNET
Set type: genes associated with a disease
Resource: https://www.disgenet.org

Genes (54):
ACAN, ADGRG6, ATP2A2, ATP2A3, ATP2B4, CHD7, COL1A1, COL1A2, COL3A1, COL5A1, DLL3, DYSF, EGR2, ELN, ESR1, FBN1, FBN2, FGF2, FXN, GH1, IH, IL6, KCNJ2, LBX1-AS1, LEP,
LINC02294, MATN1, MECP2, MMP1, MMP3, MTNR1A, NF1, NOTCH1, PLF, PTPN11, RASA1, RGS6, ROBO3, RUNX1, RUNX2, RYR1, SELENON, SERPINA1, SH3TC2, SHOX, SMAD3, SPAST, STAT3, TGFB1, TNFSF11,
TPH1, TUBA1A, TUBB2B, ZWINT
